Organism: Homo sapiens
Source: Enrichr library Allen Brain Atlas 10x scRNA 2021
Set type: marker genes of a cell type
Resource: https://portal.brain-map.org/

Up-regulated or higher (101):
TJP2, STK33, ARHGEF26, MTSS2, POFUT3, ARHGAP5, LGI1, HSPA1A, LRIG1, RFX4, MSI2, BAZ2B, FYN, CLU, SH3PXD2B, TULP3, CST3, LRRC8A, PTN, AMZ2, DTNA, PFKFB2, PRDX6, GLUL, ZHX3,
OPHN1, NPL, TOB1, ZHX2, NCAN, SLC1A2, ZNF423, MACF1, ADGRA3, AHCYL2, ABLIM1, FOXO1, DDX17, BCAN, PSD2, ARHGEF4, LRP4, GLIS3, AHCYL1, GNAQ, TCF7L2, GPM6A, RAD51B, TAB2, BCKDHB,
ID2, LIFR, CRB1, NEBL, ACOT11, SNTA1, PARD3B, KAT2B, ECHDC2, FERMT2, ADGRV1, GLUD1, FAM184A, MT3, GPC5, PLPP3, ARHGEF26-AS1, RANBP3L, SLC7A11, FGF2, GASK1A, CNTN1, LOC101928323, ZNRF3, ATF7,
RHOB, AMOT, GRAMD2B, KANK1, RHOBTB3, JUN, OGFRL1, ALDH7A1, LOC105375405, ACACB, STOX1, LOC105376387, ZFP36L1, CACHD1, MMD2, ZFHX4, FMN2, SLC15A2, ANO8, JUNB, XIST, DOCK7, PPP2R2B, MIR9-1HG, LOC102724687,
ZMAT1

Down-regulated or lower (976):
AAK1, ABHD18, ABHD2, ABI2, ABL2, ACACA, ACAP2, ACBD6, ACSL3, ACTB, ACTR2, ADK, ADNP, AFDN, AFF3, AFF4, AGAP1, AGBL4, AGO3, AHI1, AIG1, AKAP11, AKAP6, AKAP9, AMBRA1,
ANKFY1, ANKIB1, ANKRD10, ANKRD11, ANKRD12, ANKRD17, ANKRD26, ANKRD28, ANKRD36, ANKRD36C, ANKS1A, ANKS1B, ANO10, ANO5, AOPEP, APBB2, APP, APPBP2, ARB2A, ARFGEF1, ARHGAP12, ARHGEF11, ARHGEF7, ARHGEF9, ARID4A,
ARID4B, ARID5B, ARIH1, ARL6IP1, ARL8B, ARMC8, ARMCX4, ARMH3, ASAP1, ASCC3, ASH1L, ASTN1, ASXL1, ATAD1, ATE1, ATF2, ATF6, ATM, ATOSA, ATP2A2, ATP2B1, ATP2B2, ATP2C1, ATP6V0A1, ATP6V1A,
ATP6V1H, ATP8A1, ATP9A, ATP9B, ATR, ATRN, ATRX, ATXN10, ATXN2, ATXN7L1, AUH, AVL9, BABAM2, BACH2, BBS9, BCAS3, BCLAF1, BDP1, BICD1, BKGD, BMPR2, BPTF, BRAF, BRD10, BRWD1,
BRWD3, BTAF1, BTBD7, BTBD9, BTRC, C1orf21, C2CD5, CAB39, CACNA1C, CACNA2D3, CACNB4, CACUL1, CADPS, CALM1, CALM2, CAMK4, CAMSAP2, CANX, CAPZB, CASD1, CASK, CASTOR3P, CBFA2T2, CCDC66, CCDC82,
CCDC88A, CCDC91, CCDC92, CCNI, CCNY, CCSER1, CCSER2, CD47, CDC14B, CDC27, CDC42SE2, CDK13, CDK14, CDK8, CDKAL1, CELF1, CEP170, CEP192, CEP290, CEP350, CERS6, CERT1, CHCHD3, CLASP1, CLCN3,
CLIP1, CLIP4, CLSTN1, CLTC, CMIP, CMSS1, CNKSR2, CNNM2, CNOT2, CNOT4, CNTNAP2, COA1, COG6, COMMD1, COP1, COPA, CPEB3, CPLANE1, CPSF6, CPSF7, CREBBP, CREBZF, CRTC3, CSDE1, CSMD1,
CSNK1G3, CSNK2A1, CSPP1, CSRNP3, CSTF3, CTIF, CUL1, CUL5, CWC27, CYFIP2, CYRIA, DAAM1, DCLK1, DCUN1D4, DDHD1, DDX5, DENND1B, DENND4A, DENND5B, DENND6A, DGKB, DHX15, DHX36, DHX9, DICER1,
DIP2A, DIP2B, DIP2C, DIPK1A, DIS3L2, DIXDC1, DKK3, DLGAP1, DMD, DMTF1, DMXL1, DMXL2, DNAJB14, DNAJC1, DNAJC3, DNM1L, DNM3, DOCK3, DOP1A, DPY19L1P1, DTNB, DYM, DYNC1H1, DYNC1I2, DYNC2LI1,
DYRK1A, DZIP1, DZIP3, ECPAS, EEA1, EFR3A, EIF1, EIF4A2, EIF4G3, ELF2, ELOVL6, ELP2, EML6, EMSY, ENAH, ENO2, ENOX1, EP300, EP400, EPB41L5, ESYT2, ETNK1, EVI5, EXOC1, EXOC6B,
EXT1, EXT2, FAAH2, FAF1, FAM135A, FAM135B, FAM13B, FAM168A, FAM171B, FAM185A, FAM193A, FAM66A, FAR1, FBN1, FBXL20, FBXL5, FBXO11, FBXO21, FBXW4, FBXW7, FCHSD2, FGF14, FIP1L1, FLRT2, FNBP4,
FNDC3A, FNIP1, FOCAD, FOXJ3, FOXP1, FRMD4A, FRMD5, FRMPD4, FRYL, FTL, FTO, FTX, FUBP1, FUS, FXR1, FZD3, GAB2, GALK2, GALNT11, GALNT7, GARNL3, GATAD2B, GBF1, GFOD1, GIGYF2,
GLCCI1, GLG1, GLS, GNAO1, GNAS, GNB1, GNPTAB, GOLGA4, GOLGA8A, GOLGA8B, GOLM2, GPATCH2L, GPATCH8, GPC1, GPI, GRAMD1B, GRIA1, GRID1, GRID2, GRIP1, GRK3, GSK3B, GTF2I, GUSBP1, HACD3,
HACE1, HCG17, HDAC8, HECTD1, HECTD4, HELZ, HERC1, HERC2, HERC4, HGSNAT, HIBADH, HIVEP3, HLTF, HNRNPA2B1, HNRNPC, HNRNPD, HNRNPDL, HNRNPH1, HNRNPM, HNRNPU, HOOK3, HP1BP3, HSD17B12, HSP90AA1, HSP90AB1,
HUWE1, HYCC2, IARS1, IBTK, ICA1L, ICE1, IDS, IGF1R, IMMP2L, INO80D, INPP4A, INPP5F, INSR, INVS, IQSEC1, IST1, ITFG1, ITSN2, JAKMIP2, JMJD1C, KALRN, KAT6A, KAT6B, KATNBL1, KAZN,
KCTD3, KCTD8, KDM2A, KDM4C, KHDRBS1, KIAA0825, KIAA1328, KIDINS220, KIF21A, KIF2A, KIF3A, KIF9-AS1, KIFAP3, KIZ, KLC1, KLHDC10, KLHL24, KMT2A, KMT2E, KMT5B, KPNA1, KPNA3, KPNA5, KRIT1, KTN1,
LARGE1, LARP1, LARP4B, LCOR, LIMCH1, LINC00486, LINC00632, LMBR1, LMBRD1, LMBRD2, LOC100133091, LOC101929713, LOC102723390, LOC102724356, LOC105376066, LOC105377200, LOC642776, LOC646762, LOC729732, LONP2, LRBA, LRCH3, LRRC37A3, LRRC49, LRRFIP2,
LRRTM4, LYST, MACROD2, MAGED1, MAGI1, MAN1A2, MAP1B, MAP2, MAP2K4, MAP2K5, MAP3K13, MAP3K2, MAP3K4, MAP3K7, MAP4K3, MAP4K5, MAP7, MAPK1, MAPK8, MAPKAP1, MAPRE2, MAPT, MARCHF6, MARK1, MARK3,
MATR3, MBNL1, MDH1, MDN1, MED13, MED27, MEF2A, MEF2C, MEG3, MEMO1, MFF, MFN1, MGST3, MIB1, MICAL3, MICU2, MICU3, MIR100HG, MIR181A1HG, MIR29B2CHG, MIR3936HG, MLLT10, MLLT3, MNAT1, MON2,
MORF4L2, MOSMO, MPDZ, MPHOSPH9, MPRIP, MRPS25, MRTFA, MRTFB, MSH3, MSRA, MT-ATP6, MT-CO1, MT-CO2, MT-CO3, MT-CYB, MT-ND4, MTDH, MTHFD1L, MTR, MTREX, MTX2, MYCBP2, MYEF2, MYO5A, MYO9A,
NAA16, NALCN, NAP1L1, NBAS, NBEA, NCKAP1, NCOA2, NCOA6, NCOR1, NDFIP1, NEDD4L, NEGR1, NEK1, NFAT5, NIPBL, NKAIN2, NKTR, NLGN1, NLGN4X, NLK, NME7, NNT, NOL4, NOVA1, NPDC1,
NPEPPS, NPIPB4, NPTN, NR3C1, NRDC, NRG2, NRXN3, NSD1, NSD3, NSMAF, NSMCE2, NUCKS1, NUP160, NUP58, OAZ1, OCIAD1, OGA, OGT, OLA1, OPA1, ORC4, ORMDL1, OSBPL1A, OSBPL6, OSBPL9,
OTUD7A, OXR1, PACRG, PAFAH1B1, PALS2, PAN3, PAPOLA, PATJ, PCBP2, PCGF5, PCLO, PCM1, PCMTD1, PCNX1, PCNX2, PCNX4, PDE12, PDE3B, PDHX, PDS5A, PDS5B, PHACTR4, PHC1, PHC3, PHF14,
PHF20L1, PHIP, PHKB, PHTF2, PI4KA, PIAS1, PIAS2, PIBF1, PICALM, PIK3CA, PIK3CB, PJA2, PKD1, PKD2, PKM, PKN2, PLCB1, PLEKHA5, PMS1, POGZ, PPA2, PPARGC1A, PPFIA2, PPIG, PPM1B,
PPM1K, PPM1L, PPP1CB, PPP1R12A, PPP2R2C, PPP2R5C, PPP2R5E, PPP3CB, PPP3CC, PPP3R1, PPP4R3A, PPP4R3B, PPP6R2, PPP6R3, PREPL, PRICKLE2, PRKACB, PRKCE, PRKDC, PRNP, PRRC2C, PSAP, PSMD14, PSMG2, PSPC1,
PTEN, PTPN4, PTPN9, PTPRA, PTPRD, PTPRJ, PTPRS, PUM1, PUM2, PURG, PWWP2A, QTMAN, R3HDM1, R3HDM2, RAB11FIP3, RAB1A, RAB28, RAB2A, RAB3GAP1, RAB3GAP2, RAB6A, RAB7A, RABEP1, RABGAP1, RABGAP1L,
RABGEF1, RALGAPA1, RALGAPB, RALGPS1, RANBP9, RAP1A, RAP1GDS1, RAPGEF2, RAPGEF6, RASA1, RASA2, RASAL2, RB1CC1, RBFOX1, RBFOX2, RBM25, RBM26, RBM33, RBM39, RBM5, RBM6, RBPJ, RCN2, RCOR3, RELCH,
REV1, RFX7, RGL1, RGS7, RHOT1, RIC8B, RICTOR, RIF1, RLF, RNF115, RNF13, RNF130, RNF149, RNF150, RNF180, RNGTT, RNMT, RNR2, ROBO2, ROCK1, ROCK2, RPAP2, RPL15, RPL32, RPRD1A,
RPRD2, RPS27A, RPS6KC1, RSF1, RSRC1, RSRP1, RTN3, RTN4, RUNX1T1, RYK, SACS, SAMTOR, SARAF, SCAF8, SCAMP1, SCARB2, SCFD1, SCFD2, SCMH1, SDCCAG8, SEC24B, SEC31A, SEC62, SEC63, SELENOW,
SENP5, SENP6, SENP7, SEPTIN11, SERGEF, SERINC1, SESN1, SETBP1, SETD2, SETD5, SFPQ, SFXN1, SGCE, SHPRH, SIK2, SIL1, SIPA1L1, SKIC3, SKP1, SLC11A2, SLC22A17, SLC23A2, SLC24A3, SLC25A12, SLC25A36,
SLC35G2, SLC38A1, SLC38A2, SLF2, SLMAP, SMAP1, SMARCAD1, SMARCC2, SMC5, SMCHD1, SMG1, SMG6, SMG7, SNAP25, SNAP91, SNX13, SNX14, SNX19, SNX9, SOBP, SOS1, SOS2, SPAG16, SPART, SPCS2,
SPECC1, SPG11, SPIDR, SPIN1, SPIRE1, SPOCK2, SPPL3, SPRED2, SPTAN1, SREK1, SRPK2, SRSF1, SRSF10, SRSF11, SSH2, ST3GAL3, ST3GAL5, STAG1, STAU2, STK39, STRBP, STRN3, STX18-AS1, STXBP5L, SUN1,
SUPT3H, SUZ12P1, SYT1, SYT11, TACC1, TAF15, TAF2, TANC2, TAOK1, TASOR, TASOR2, TAX1BP1, TBC1D19, TBC1D22A, TBC1D5, TBCA, TBCK, TBL1XR1, TCF25, TENM3, TET2, TFCP2, TFDP2, TFG, THOC2,
THRAP3, THRB, TIA1, TLK1, TM9SF3, TMCC1, TMEM108, TMEM132B, TMEM135, TMEM165, TMEM178B, TMEM232, TMEM259, TMOD2, TNKS, TNKS2, TNPO1, TNRC6A, TNRC6C, TOGARAM1, TOP1, TOP2B, TP53BP1, TPTE2P5, TRA2A,
TRA2B, TRAF3IP2-AS1, TRAPPC8, TRAPPC9, TRIM2, TRIM33, TRIM44, TRIO, TRIP11, TRIP12, TRPC1, TRPC4AP, TSC22D1, TSPAN7, TTBK2, TTC13, TTC17, TTC19, TTC3, TTC7B, TTLL5, TULP4, TUT4, UBA6, UBAC2,
UBE2D3, UBE2E2, UBE2H, UBE2K, UBE2W, UBE3A, UBE3C, UBE4A, UBE4B, UBN2, UBR1, UBR2, UBR3, UBXN4, UGGT2, UMAD1, UNC79, UNC80, UPF3A, UQCC1, URI1, USO1, USP15, USP24, USP25,
USP33, USP34, USP47, USP9X, UVRAG, VAMP2, VAPA, VDAC3, VEZT, VPS13A, VPS13B, VPS13C, VPS13D, VPS36, VPS41, VPS50, VPS53, VPS54, VPS8, VTI1A, VWA8, WAC, WDFY3, WDPCP, WDR17,
WDR33, WDR48, WDR7, WDR70, WNK1, WNK2, WSB1, XKR6, XPO4, XPO7, XRCC5, XRN1, YAF2, YEATS2, YLPM1, YME1L1, YTHDC1, YTHDC2, YWHAE, YWHAZ, ZC3H12B, ZC3H14, ZCCHC7, ZDHHC14, ZDHHC17,
ZDHHC20, ZDHHC21, ZEB2, ZFR, ZFYVE28, ZFYVE9, ZKSCAN1, ZMYM2, ZMYM4, ZMYND11, ZMYND8, ZNF106, ZNF138, ZNF148, ZNF207, ZNF292, ZNF37BP, ZNF451, ZNF532, ZNF609, ZNF652, ZNF704, ZNF782, ZRANB2, ZSWIM5,
ZZZ3

Set: Human Astro L1 FGFR3 SERPINI2
